Organism: Arabidopsis thaliana
Source: Gene Ontology annotations
Aspect: cellular component
Evidence codes: IBA biological aspect of ancestor; IEA electronic annotation

Genes annotated directly (1):
- AT1G10580 (Transducin/WD40 repeat-like superfamily protein): part of, IEA

Genes annotated directly: part of, IBA (55):
AT1G20580, AT5G64270, SmD3, SUS2, AT2G33730, AT1G07170, PRL1, AT1G01940, AT1G51380, AT3G47120, AT1G14640, AT3G07790, AT5G44500, AT2G36130, AT4G21660, AT2G43770, AT1G15200, AT1G14650, AT2G30000, ESP3, AT1G80930, AT3G07590, MOS4, LSM3A, AT2G43960,
EMB2769, smB, AT3G49130, AT1G18050, AT3G52030, SNRNP-G, RUXF, AT4G02840, AT4G38780, AT1G28180, AT3G11500, EMB2816, AT2G32600, AT3G62840, AT4G16680, PUB49, AT4G33060, AT2G47640, AT3G16650, EMB2770, MEE29, AT3G27600, AT5G06520, AT3G26560, AT4G18465,
LSM3B, AT3G18790, EIF4A-III, AT4G16200, AT5G12280

Further genes annotated to more specific terms (12):
AT2G27790, AT3G13210, AT3G51110, AT5G25230, AT5G27300, AT5G28740, AT5G41770, AT5G45990, MAC5A, MAC5B, MAC5C, MEE5

GO term: catalytic step 2 spliceosome
A spliceosomal complex that contains three snRNPs, including U5, bound to a splicing intermediate in which the first catalytic cleavage of the 5' splice site has occurred. The precise subunit composition differs significantly from that of the catalytic step 1, or activated, spliceosome, and includes many proteins in addition to those found in the associated snRNPs.
Identifier: GO:0071013
Parent terms: is a spliceosomal complex; is a catalytic complex
Child terms with annotated genes: U2-type catalytic step 2 spliceosome (10); U12-type catalytic step 2 spliceosome (2)
